Organism: Rattus norvegicus
Source: miEAA, miRTarBase mature

microRNAs (1):
- rno-miR-133a-3p

microRNA set: Tat
